Gene list: lysosomal transport (GO:0007041)
Species: Danio rerio
Database: FishEnrichr library GO Biological Process 2018
Set type: genes annotated to a Gene Ontology biological process

Genes (15):
aktip, clec16a, fhip1b, hook1, igf2r, m6pr, rab7a, rab7b, si:dkey-13a21, sptbn5, vamp7, vps18, vps51, vps52, zgc:100918
